BOKU
Homo sapiens, Harmonizome dataset DepMap CRISPR Gene Dependency

Cervical Squamous Cell Carcinoma cell line (Cancer Dependency Map)

Link: https://depmap.org/portal/cell_line/ACH-001451
Set type: cell line
Association: gene-cell line associations by sensitivity of cell line to gene knockdown
Measurement: relative cell proliferation

Genes (342):
MYBL1, ZNF189, MRAS, TMEM100, UBE3A, HACL2, CCDC126, FAM114A1, SEC24A, GEN1, SNRPN, NEIL3, COPS7A, ITGB3, WASHC2A, MAPK8, ZER1, SDCCAG8, MTM1, SYCE1L, OR5T2, PPP1R3G, OR10Q1, KRTAP10-8, GSTA3,
TPP1, CD300LB, SPTY2D1, TMEM82, KBTBD4, VIT, MAGEB16, POLR3GL, KPNA6, MTHFSD, GLIPR2, MS4A5, OCIAD2, EDC3, KRT35, LRRC58, BRD9, HS2ST1, DGKB, TMEM181, TAS2R46, MBL2, ZNFX1, PCDHB6, ADGRF4,
MTPN, LASP1, USP11, ZNF404, XAGE5, FAM184A, RAD54L2, ARMH1, CACNA2D3, IGFL4, SEMG2, PYROXD2, CELSR3, USP34, IPO8, BLM, STX6, PHF20, TEX29, NANOGNB, CCDC83, NEDD4, MT1A, SLC35A5, ANKRD18A,
TNFRSF9, VWC2L, CASP14, OR2A14, KIAA1958, C1orf210, CFAP96, ZNF229, ZNF317, ZNF708, OR6C3, ITGA9, SESN3, OR10G3, GNRH1, IGSF3, KIF21A, SLK, NECAB3, HEPH, SLC25A45, TMSB15A, TMEM108, SEC22C, ENTPD5,
EML3, SEC23A, MYOM3, ZNF556, ZNF331, PAIP1, TAC3, FAM20A, STIM1, SPDYA, AMMECR1L, CACNG1, FBXO48, SLC16A11, ZDHHC11, MACC1, SPNS3, GDF1, GJD3, FADS6, HDHD5, MMUT, ZNF268, MEP1A, PCDHAC1,
DNAJC5B, B2M, ANKLE1, DCAF8, SPP1, LYPD6, MTERF2, SLC16A7, GSTA2, TCHP, CYP3A5, SLC31A2, HORMAD2, ABHD18, OR10A4, FETUB, DLG5, CDC50B, SETD3, OR1F1, BPGM, PGP, SDC4, SYTL2, CPAP,
TMA7, DIRAS2, BMPR1A, E2F1, TSPAN13, WDR17, ANO5, PDS5B, S100A6, IGFBP2, EMB, CCDC149, DGUOK, MMP24, GXYLT1, TMPRSS6, SCAF11, IL2RA, FARP1, AKT3, MDGA2, OR1L8, PLEKHS1, OR4F15, SLCO1B1,
HK2, USP1, ARRB1, ATP1B2, TRMT11, CSGALNACT2, HSPB8, PATL2, OR5M3, CNOT10, EPHB3, UBXN11, UBL7, IFNLR1, CYLC2, LCE3E, SLC26A11, GRB7, EXT2, ASB15, ZSWIM3, EDNRB, COCH, HIF1A, VWDE,
STXBP5L, PGPEP1, ZBTB9, GNG12, WFDC5, SYDE2, UBE2L6, NXPE3, TMEM151A, PRKAR1A, EXT1, ASPM, SLFN5, IGSF22, CLIC6, KHDRBS2, FDXACB1, SLC26A2, MEIOC, REG4, CLCA1, BCL10, PAX8, FRS2, IQGAP3,
GNGT2, PUS7L, RYR3, ZNF114, CDC25B, SHLD2, ETV1, RLN1, ZNF12, PAK1, CENPU, CASP9, CRLF3, IFNA2, KCNB1, QRICH2, PDLIM7, TMEM117, TICAM1, AMT, ACADSB, METTL27, HSPA4L, RBMS1, CASR,
ESCO2, CD276, CLEC4F, XAGE3, CROCC, PLPP7, FAM222A, HNRNPH2, KRTCAP3, TBC1D22B, CEP152, PDHA2, TM4SF4, CD84, TSPYL5, ZNF816, FBXO31, MYO9A, SERPINB10, TMEM167A, TDRD12, MORN1, CCL28, FOXB2, OR2V2,
FAM81A, USP18, SCOC, ASCC1, ZBTB49, BAG2, MS4A6E, IRAK4, SMAD4, SLC10A3, FIS1, REM1, CD28, ZNF77, N4BP2, CCDC51, NEK11, BRDT, KHDC1L, TECRL, OR8I2, MARF1, B3GAT2, PCDHB3, FMO1,
KLHDC4, MAGEA11, EML5, OR10K2, SEPTIN9, PTCH1, INAFM1, RSPH9, FYB2, C3orf22, NAB1, IYD, LCE1D, POLE4, PRAMEF12, MRO, TRAPPC6A, EFCAB5, MIEF1, OR2A25, IFT56, SIGLEC6, UBE2V1, ASH2L, IER3IP1,
TRIM62, ADCY10, TMC5, ZC3H7A, RNF25, CBX4, WIPI2, CXCL16, CSN3, CEP85, ZNF829, ENDOU, ZPBP2, SEMA3A, E2F3, MOG, YAP1
